Skeletal Muscle Tissue Regeneration (GO:0043403)
Homo sapiens, Enrichr library GO Biological Process 2026

Set type: genes annotated to a Gene Ontology biological process
Resource: http://www.geneontology.org/

Genes (12):
MCUB, NACA, LARGE1, PPP3CA, TMEM182, MYMX, HDGFL2, AKIRIN1, EYS, CFLAR, MSTN, XIRP1
